BBS12 (Homo sapiens): relations recorded in curated interaction databases

BBS12 interacts with BBS1 (IntAct/DIP) [PMID 20080638]; BBS10 (IntAct/DIP) [PMID 20080638]; BBS2 (IntAct/DIP) [PMID 20080638]; BBS4 (IntAct/DIP) [PMID 20080638]; BBS7 (IntAct/DIP/BioGRID) [PMID 20080638, 22500027, 28514442, 33961781]; BBS9 (IntAct/DIP) [PMID 20080638]; CCT2 (IntAct/DIP) [PMID 20080638]; CCT3 (IntAct/DIP) [PMID 20080638]; CCT4 (IntAct/DIP) [PMID 20080638]; CCT5 (IntAct/DIP) [PMID 20080638]; CCT8 (IntAct/DIP) [PMID 20080638]; DCAF7 (IntAct/BioGRID) [PMID 27173435]; DDX39A (BioGRID) [PMID 32393512]; FERMT2 (IntAct/BioGRID) [PMID 27173435]; MKKS (IntAct/DIP/BioGRID) [PMID 20080638, 22500027, 26900326, 28514442, 33961781]; PPP2R1A (IntAct/BioGRID) [PMID 27173435]; PTPDC1 (IntAct/BioGRID) [PMID 27173435]; TCP1 (IntAct/DIP) [PMID 20080638].
BBS12 is in a complex with BBS10 (CORUM) [PMID 20080638]; BBS7 (CORUM) [PMID 20080638]; CCT2 (CORUM) [PMID 20080638]; CCT3 (CORUM) [PMID 20080638]; CCT4 (CORUM) [PMID 20080638]; CCT5 (CORUM) [PMID 20080638]; CCT8 (CORUM) [PMID 20080638]; MKKS (CORUM) [PMID 20080638, 26900326]; TCP1 (CORUM) [PMID 20080638].